# delayed speech and language development

Organism: Homo sapiens
Source: Harmonizome dataset HPO Gene-Disease Associations
Set type: phenotype
Association: gene-phenotype associations by mapping disease genes to disease phenotypes
Measurement: association by data aggregation

A degree of language development that is significantly below the norm for a child of a specified age. (Human Phenotype Ontology, HP_0000750)

Genes (131):
- AASS (aminoadipate-semialdehyde synthase)
- ACADS (acyl-CoA dehydrogenase short chain)
- ADK (adenosine kinase)
- ADSL (adenylosuccinate lyase)
- AFF2 (ALF transcription elongation factor 2)
- AGA (aspartylglucosaminidase)
- ALDH5A1 (aldehyde dehydrogenase 5 family member A1)
- ALDH7A1 (aldehyde dehydrogenase 7 family member A1)
- AMER1 (APC membrane recruitment protein 1)
- AP4B1 (adaptor related protein complex 4 subunit beta 1)
- ARL6 (ARF like GTPase 6)
- ARX (aristaless related homeobox)
- ASPM (assembly factor for spindle microtubules)
- ATP6AP2 (ATPase H+ transporting accessory protein 2)
- AUH (AU RNA binding methylglutaconyl-CoA hydratase)
- BBS1 (Bardet-Biedl syndrome 1)
- BBS10 (Bardet-Biedl syndrome 10)
- BBS12 (Bardet-Biedl syndrome 12)
- BBS2 (Bardet-Biedl syndrome 2)
- BBS4 (Bardet-Biedl syndrome 4)
- BBS5 (Bardet-Biedl syndrome 5)
- BBS7 (Bardet-Biedl syndrome 7)
- BBS9 (Bardet-Biedl syndrome 9)
- BMP4 (bone morphogenetic protein 4)
- BRWD3 (bromodomain and WD repeat domain containing 3)
- BSCL2 (BSCL2 lipid droplet biogenesis associated, seipin)
- BTK (Bruton tyrosine kinase)
- C19orf12 (chromosome 19 open reading frame 12)
- CAMTA1 (calmodulin binding transcription activator 1)
- CASK (calcium/calmodulin dependent serine protein kinase)
- CDKL5 (cyclin dependent kinase like 5)
- CEP290 (centrosomal protein 290)
- CEP63 (centrosomal protein 63)
- CHKB (choline kinase beta)
- CLN8 (CLN8 transmembrane ER and ERGIC protein)
- COG6 (component of oligomeric golgi complex 6)
- CREBBP (CREB binding lysine acetyltransferase)
- CUL4B (cullin 4B)
- DAG1 (dystroglycan 1)
- DLG3 (discs large MAGUK scaffold protein 3)
- DPYD (dihydropyrimidine dehydrogenase)
- DPYS (dihydropyrimidinase)
- DYNC2I2 (dynein 2 intermediate chain 2)
- EFTUD2 (elongation factor Tu GTP binding domain containing 2)
- EHMT1 (euchromatic histone lysine methyltransferase 1)
- EP300 (EP300 lysine acetyltransferase)
- EZH2 (enhancer of zeste 2 polycomb repressive complex 2 subunit)
- FGFR1 (fibroblast growth factor receptor 1)
- FLNA (filamin A)
- FOXP2 (forkhead box P2)
- FTSJ1 (FtsJ RNA 2'-O-methyltransferase 1)
- GALE (UDP-galactose-4-epimerase)
- GAMT (guanidinoacetate N-methyltransferase)
- GATM (glycine amidinotransferase)
- GMPPB (GDP-mannose pyrophosphorylase B)
- GRIN2A (glutamate ionotropic receptor NMDA type subunit 2A)
- HDAC8 (histone deacetylase 8)
- HSD17B10 (hydroxysteroid 17-beta dehydrogenase 10)
- IFT27 (intraflagellar transport 27)
- IGF1R (insulin like growth factor 1 receptor)
- INPP5E (inositol polyphosphate-5-phosphatase E)
- KANSL1 (KAT8 regulatory NSL complex subunit 1)
- KCNJ10 (potassium inwardly rectifying channel subfamily J member 10)
- KMT2A (lysine methyltransferase 2A)
- LRPPRC (leucine rich pentatricopeptide repeat containing)
- LZTFL1 (leucine zipper transcription factor like 1)
- MCOLN1 (mucolipin TRP cation channel 1)
- MECP2 (methyl-CpG binding protein 2)
- MFSD8 (major facilitator superfamily domain containing 8)
- MKKS (MKKS centrosomal shuttling protein)
- MKS1 (MKS transition zone complex subunit 1)
- MTFMT (mitochondrial methionyl-tRNA formyltransferase)
- NDN (necdin, MAGE family member)
- NF1 (neurofibromin 1)
- NIPBL (NIPBL cohesin loading factor)
- NLGN4X (neuroligin 4 X-linked)
- NRAS (NRAS proto-oncogene, GTPase)
- NSD1 (nuclear receptor binding SET domain protein 1)
- NSDHL (NAD(P) dependent 3-beta-hydroxysteroid dehydrogenase NSDHL)
- OPHN1 (oligophrenin 1)
- PAK3 (p21 (RAC1) activated kinase 3)
- PDE4D (phosphodiesterase 4D)
- PEX1 (peroxisomal biogenesis factor 1)
- PGK1 (phosphoglycerate kinase 1)
- PIGO (phosphatidylinositol glycan anchor biosynthesis class O)
- PIGV (phosphatidylinositol glycan anchor biosynthesis class V)
- PIK3R1 (phosphoinositide-3-kinase regulatory subunit 1)
- PLA2G6 (phospholipase A2 group VI)
- PLP1 (proteolipid protein 1)
- POMT1 (protein O-mannosyltransferase 1)
- PRKRA (protein activator of interferon induced protein kinase EIF2AK2)
- PTEN (phosphatase and tensin homolog)
- PYCR1 (pyrroline-5-carboxylate reductase 1)
- RAI1 (retinoic acid induced 1)
- RNASET2 (ribonuclease T2)
- SATB2 (SATB homeobox 2)
- SF3B4 (splicing factor 3b subunit 4)
- SFXN4 (sideroflexin 4)
- SHANK3 (SH3 and multiple ankyrin repeat domains 3)
- SLC17A5 (solute carrier family 17 member 5)
- SLC2A1 (solute carrier family 2 member 1)
- SLC6A8 (solute carrier family 6 member 8)
- SNRPN (small nuclear ribonucleoprotein polypeptide N)
- SOBP (sine oculis binding protein homolog)
- SPTBN2 (spectrin beta, non-erythrocytic 2)
- SRCAP (Snf2 related CREBBP activator protein)
- ST3GAL5 (ST3 beta-galactoside alpha-2,3-sialyltransferase 5)
- STXBP1 (syntaxin binding protein 1)
- TBC1D7 (TBC1 domain family member 7)
- TBX1 (T-box transcription factor 1)
- TCF4 (transcription factor 4)
- TH (tyrosine hydroxylase)
- THRB (thyroid hormone receptor beta)
- TINF2 (TERF1 interacting nuclear factor 2)
- TMEM231 (transmembrane protein 231)
- TPP1 (tripeptidyl peptidase 1)
- TPRN (taperin)
- TRIM32 (tripartite motif containing 32)
- TSHR (thyroid stimulating hormone receptor)
- TTC8 (tetratricopeptide repeat domain 8)
- TTI2 (TELO2 interacting protein 2)
- TUBB4A (tubulin beta 4A class IVa)
- UBE3A (ubiquitin protein ligase E3A)
- UBE3B (ubiquitin protein ligase E3B)
- VLDLR (very low density lipoprotein receptor)
- WDPCP (WD repeat containing planar cell polarity effector)
- WDR62 (WD repeat domain 62)
- WDR81 (WD repeat domain 81)
- ZC4H2 (zinc finger C4H2-type containing)
- ZDHHC15 (zDHHC palmitoyltransferase 15)
- ZEB2 (zinc finger E-box binding homeobox 2)

Link: http://compbio.charite.de/hpoweb/showterm?id=HP:0000750
